GTEx Stomach 20-29 vs 70-79
Homo sapiens, Enrichr library GTEx Aging Signatures 2021

Set type: genes differentially expressed between older and younger samples
Resource: https://gtexportal.org/

Up-regulated or higher (250):
A4GNT, ABCB5, ABCC12, ACTG1P15, AGTR2, ALOX12B, AMY2A, ANKRD30BL, AQP10, ARHGAP40, ARHGAP42-AS1, ARX, ASAP1-IT2, ASB11, ATP4A, ATP4B, ATP5F1CP1, B3GAT1-DT, B4GALNT2, BHLHA15, BMPR1AP1, BNIP3P8, BPIFB1, C9orf152, CBLIF,
CCDC198, CCKBR, CCL19, CCNO, CCNYL2, CD70, CD8B2, CDH22, CDKN2A, CDKN2B-AS1, CFC1, CHGA, CHIA, CLEC4M, CLIC6, CLPS, CPA1, CPA2, CSP2, CTNNA1-AS1, CTRB1, CTRB2, CXCL11, CXCL17, CYP11B1,
CYP2C8, DDX3Y, DRAIC, DUX4L26, EEF1B2P6, EIF1AY, EMX1, EPB42, EPHA5-AS1, EPPIN, ETNPPL, EYA4, FAM222A-AS1, FATE1, FGF20, FRMD1, FUT9, FXYD4, GAPDHP46, GATA4, GATA6-AS1, GHRL, GP2, GSTA3, GSTT2,
GTSF1, GUCA1C, GUCA2B, H1-3, H1-4, H2BC18, H2BC5, H2BC6, H2BC7, H2BC9, HADHAP1, HBA1, HBA2, HBB, HBD, HBG1, HBG2, HBZ, HEMGN, HS3ST4, HSPA5P1, HSPA8P4, HTR3E, IDO1, IGFN1,
ILF2P1, INS, IRX3, KCNE2, KCNJ13, KDM5D, KIAA1210, KIF12, KRT18P38, KRT18P65, KRT8P32, LDLRAD1, LEMD1-AS1, LHX5, LINC00244, LINC00261, LINC00462, LINC00671, LINC00892, LINC00906, LINC01124, LINC01164, LINC01426, LINC01638, LINC01670,
LINC02069, LINC02139, LINC02237, LINC02422, LINC02433, LINC02532, LINC02864, LIPF, LOC100129175, LOC100419679, LOC100420119, LOC101927354, LOC101927531, LOC101927560, LOC101928797, LOC105374989, LOC105375421, LOC107985075, LOC317727, LOC441880, LRRC15, LRRC26, LTO1P1, MIR181A2HG, MTHFD2P1,
MUC6, MYH13, MYRFL, NCMAP, NKX2-1, NKX6-3, NLGN4Y, NR0B2, NUTF2P6, PCDH11Y, PDILT, PDX1, PGA3, PGA4, PGA5, PGC, PIK3C2G, PLA2G1B, PNLIP, PNLIPRP1, PNLIPRP2, POU6F2-AS1, PPIAP52, PRAME, PRDM16-DT,
PRKY, PRM2, PRR30, PSCA, PTCHD4, RAB26, RAP1GAP, RBBP8NL, RBPJL, REG1B, REG3A, RMST, RN7SKP161, RN7SL364P, RN7SL405P, RNU4-22P, RP1, RPL13AP12, RPL13AP2, RPL21P123, RPL28P5, RPL4P1, RPL7AP15, RPS12P17, RPS17P3,
RPS18P14, RPS2P15, RPS2P33, RPS2P54, RPS3AP18, RPS3AP36, RPS4Y1, RPSAP53, SAMMSON, SCGB3A2, SCYL2P1, SERPINA4, SFTPA1, SFTPA2, SFTPB, SLC15A1, SLC18A1, SLC35G5, SLC4A1, SLC60A1, SMIM11, SOX9-AS1, SPDEF, STAR, SYCN,
TBC1D3L, TBL1Y, TBX22, TBX4, TCF23, TDRD1, THOC7-AS1, TMED6, TMEM171, TMPRSS2, TMSB4Y, TPTE, TRIM50, TTC3-AS1, TTC6, TTR, TTTY14, TUBA3C, TUSC8, TXLNGY, UBQLN3, USP9Y, UTY, ZFY, ZIC1

Down-regulated or lower (250):
ABRA ACBD3-AS1 ACTL11P ACTRT3 ADGRF1 ADGRG2 ADGRG7 ADPRHL1 AKAP12 ALG1L13P ALX4 ANAPC1P1 ANGPTL4 ANTXRL APOBEC3A APOBR ARC AREG ASB5 BRINP2 BTG3-AS1 BTNL8 C10orf67 C11orf87 C11orf91
C16orf54 C2orf66 C9 CALCA CALCB CCK CCL7 CCR1 CCR2 CCR4 CD163 CD1E CD300E CD300LB CD300LF CDHR2 CEACAM4 CEACAM5 CES1P1 CFP CIDEC CLEC12A CLEC12B CLEC1B CLEC4E
CLSPN COL17A1 CPZ CREB3L3 CSF3 CXCR1 CXCR2 CYP2AB1P DCD DKK1 DLL3 DNAH8 DNMBP-AS1 DRC11L DUSP5 E2F2 EGR3 EN2 EREG EXO1 FAM87A FCN1 FCN2 FGF5 FIBCD1
FLT3 FOSB FOSL1 FOXI2 FPR1 FPR2 FREY1 FZD10 GDF3 GDF5 GKN1 GKN2 GLYATL2 GOLGA2P2Y GPR75 GRIK1 HAS1 HHLA2 HSPA6 HTR3A IGLON5 IL10 IL12A IL13 IL13RA2
IL1A IL1B IL1R2 IL36A IL5 KCNJ1 KIF18A KLF10 KLF4 KRT16 KRT17 KRT2 KRT20 KRT7-AS KRT77 KRT81 LAMC2 LCE2B LDHAL6A LIF-AS2 LILRA5 LINC00607 LINC00880 LINC01269 LINC01940
LINC01948 LINC02067 LINC02068 LINC02207 LINC02453 LINC02829 LINC02910 LMAN1L LOC100130548 LOC100130714 LOC100131496 LOC100422287 LOC102724594 LOC105369391 LOC105376171 LOC117779438 LOC391674 LOC400553 LRRD1 LUCAT1 MAFF MANSC4 MARCO MCEMP1 MEG9
MGAM MGAM2 MGAT3-AS1 MIR17HG MIR22HG MIR646HG MIRLET7A1HG MMP12 MMP19 MMP25 MMP7 MPHOSPH10P3 MT1JP MTDHP3 MUC17 MUCL1 MUCL3 MYEOV MYH1 MYH2 MYL1 MYPN NFE2 NLRP12 NLRP6
NMBR NMRAL2P NR4A3 OLAH OR2L13 PARP4P1 PCDHA11 PDK4 PELATON PGM5P4-AS1 PIRT PLA2G2D PLSCR2 PNLIPRP3 POU4F3 PPP4R1-AS1 QRFP RD3 REG4 RGPD2 RN7SL368P RN7SL431P RN7SL473P RNASE2 RNF17
RPL13AP13 RPL19P19 RPL7P17 RPS2P16 S100A9 SBK3 SDS SEL1L2 SERPINA1 SERPINA12 SERPINA3 SERPINB2 SERPINB8 SERTAD1 SH2D5 SIGLEC7 SIK1 SIRPD SLC5A5 SLC6A14 SLC6A3 SLC9A7P1 SNORD19B SPDYE4 SPINK4
SPMIP1 SULT1B1 TAL2 TBC1D3E THBS1 TLR8 TMEM40 TMPRSS11D TNF TNFRSF12A TPH2 TRARG1 TREML2 TSIX TUBAL3 UMODL1-AS1 UNC93A UXT-AS1 VSIG4 WFDC3 WIF1 WNT9B XIRP1 XIST ZG16B
